Gene list: Limited elbow extension
Species: Homo sapiens
Database: Enrichr library DisGeNET
Set type: genes associated with a disease
Resource: https://www.disgenet.org

Genes (20):
- BGN (biglycan)
- ATP7A (ATPase copper transporting alpha)
- COMP (cartilage oligomeric matrix protein)
- COL2A1 (collagen type II alpha 1 chain)
- GPC6 (glypican 6)
- NPR2 (natriuretic peptide receptor 2)
- SFRP4 (secreted frizzled related protein 4)
- FGFR3 (fibroblast growth factor receptor 3)
- FLNA (filamin A)
- FGFR2 (fibroblast growth factor receptor 2)
- LMX1B (LIM homeobox transcription factor 1 beta)
- NIPBL (NIPBL cohesin loading factor)
- EZH2 (enhancer of zeste 2 polycomb repressive complex 2 subunit)
- SF3B4 (splicing factor 3b subunit 4)
- RMRP (RNA component of mitochondrial RNA processing endoribonuclease)
- HUWE1 (HECT, UBA and WWE domain containing E3 ubiquitin protein ligase 1)
- MATN3 (matrilin 3)
- MMP13 (matrix metallopeptidase 13)
- CRLF1 (cytokine receptor like factor 1)
- CLCF1 (cardiotrophin like cytokine factor 1)
